GO term: positive regulation of inflammatory response
Species: Bos taurus
Database: Gene Ontology annotations
Description: Any process that activates or increases the frequency, rate or extent of the inflammatory response.
Identifier: GO:0050729
Synonyms: up regulation of inflammatory response; up-regulation of inflammatory response; upregulation of inflammatory response
Parent terms: is a positive regulation of defense response; is a positive regulation of response to external stimulus; is a regulation of inflammatory response
Regulates: positively regulates inflammatory response
Child terms with annotated genes: positive regulation of acute inflammatory response (6); positive regulation of inflammatory response to antigenic stimulus (3); positive regulation of respiratory burst involved in inflammatory response (1); positive regulation of inflammatory response to wounding (1); positive regulation of pyroptotic inflammatory response (4); positive regulation of neuroinflammatory response (6); positive regulation of histamine secretion by mast cell (2)
Aspect: biological process
Evidence codes: IBA biological aspect of ancestor; IEA electronic annotation; IMP mutant phenotype; ISS sequence or structural similarity

Genes annotated directly (6):
- CASP4 (caspase 4, apoptosis-related cysteine peptidase): involved in, IBA; ISS
- CD47 (CD47 molecule): involved in, IEA; IBA
- OSM (oncostatin M): involved in, IBA
- PBX2 (PBX homeobox 2): involved in, IBA
- SETD4 (SET domain containing 4): involved in, IBA
- TNF (tumor necrosis factor): involved in, IMP PMID:19549751; IMP (has input HP) PMID:24260367

Genes annotated directly: involved in, IEA (31):
- CASP1 (caspase 1)
- CCN4 (cellular communication network factor 4)
- CEBPA (CCAAT enhancer binding protein alpha)
- CEBPB (CCAAT enhancer binding protein beta)
- CLOCK (clock circadian regulator)
- DEFB114 (defensin beta 114)
- ETS1 (ETS proto-oncogene 1, transcription factor)
- GSDMD (gasdermin D)
- GZMK (granzyme K)
- IFI35 (interferon induced protein 35)
- IFNG (interferon gamma)
- IL17RA (interleukin 17 receptor A)
- IL1B (interleukin 1 beta)
- IL33R (interleukin 33 receptor)
- LDLR (low density lipoprotein receptor)
- MAP3K8 (mitogen-activated protein kinase kinase kinase 8)
- MAPK13 (mitogen-activated protein kinase 13)
- NFKBIZ (NFKB inhibitor zeta)
- NLRP1 (NLR family pyrin domain containing 1)
- PYCARD (PYD and CARD domain containing)
- RIPK1 (receptor interacting serine/threonine kinase 1)
- SNCA (synuclein alpha)
- STAT3 (signal transducer and activator of transcription 3)
- SYK (spleen associated tyrosine kinase)
- TGFB1 (transforming growth factor beta 1)
- TLR3 (toll like receptor 3)
- TLR6 (toll like receptor 6)
- TLR7 (toll like receptor 7)
- TLR9 (toll like receptor 9)
- TRADD (TNFRSF1A associated via death domain)
- TTC1 (tetratricopeptide repeat domain 1)

Genes annotated directly: involved in, IEA; ISS (4):
CCL3 NAPEPLD NMI S100A9

Genes annotated directly: involved in, ISS (12):
ABCC1, FABP4, FEM1A, HYAL2, IL18, NKG7, NLRP3, PDE2A, STAT5A, STAT5B, TNFRSF1A, ZP3

Genes annotated directly: involved in, ISS; IEA (5):
- S100A8 (S100 calcium binding protein A8)
- WNT5A (Wnt family member 5A)
- IL13 (interleukin 13)
- CAMK2N1 (calcium/calmodulin dependent protein kinase II inhibitor 1)
- GPR4 (G protein-coupled receptor 4)

Further genes annotated to more specific terms (19):
- CASP3 (caspase 3)
- CCL5 (C-C motif chemokine ligand 5)
- CD81 (CD81 molecule)
- GRN (granulin precursor)
- IL6 (interleukin 6)
- LBP (lipopolysaccharide binding protein)
- MAPK3 (mitogen-activated protein kinase 3)
- MMP8 (matrix metallopeptidase 8)
- PARK7 (Parkinsonism associated deglycase)
- PLA2G3 (phospholipase A2 group III)
- PLCG2 (phospholipase C gamma 2)
- PTGS2 (prostaglandin-endoperoxide synthase 2)
- TNFRSF11A (TNF receptor superfamily member 11a)
- TNFSF11 (TNF superfamily member 11)
- TRAF2 (TNF receptor associated factor 2)
- TREM2 (triggering receptor expressed on myeloid cells 2)
- VAMP8 (vesicle associated membrane protein 8)
- ZDHHC5 (zinc finger DHHC-type palmitoyltransferase 5)
- ZDHHC9 (zinc finger DHHC-type palmitoyltransferase 9)
